subacute sclerosing panencephalitis
Homo sapiens, Rat Genome Database disease ontology annotations

A viral encephalitis that has material basis in persistent central nervous system infection of the wild-type measles virus (Morbillivirus hominis) characterized by onset of personality or behavioral changes and intellectual deterioriation years after initial infection, followed by progressive decline in motor function, akinetic mutism or coma, and death. Higher incidence or shorter latency periods may be observed in those initially infected under the age of 2 or in cases of intrafamilial transmission.

Identifier: DOID:8970
Synonyms: Dawson's encephalitis; Dawson's inclusion body encephalitis; inclusion body encephalitis, measles; SSPE; subacute sclerosing leukoencephalitis; subacute sclerosing leukoencephalopathy
Parent terms: is a viral encephalitis; is a measles; is a Slow Virus Diseases
Child terms with annotated genes: Nasu-Hakola disease (2)
Evidence codes: IAGP association of genotype and phenotype; IEP expression pattern

Genes annotated directly (2):
- IFNL1 (interferon lambda 1): IEP PMID:30077763
- ACE (angiotensin I converting enzyme): IAGP PMID:16741935

Further genes annotated to more specific terms (2):
TREM2, TYROBP
